membrane raft localization
Gallus gallus, Gene Ontology annotations

Any process in which membrane rafts are transported to, or maintained in, a specific location. Membrane rafts are small (10-200 nm), heterogeneous, highly dynamic, sterol- and sphingolipid-enriched membrane domains that compartmentalize cellular processes.

Identifier: GO:0051665
Synonyms: establishment and maintenance of membrane raft localization; lipid raft localization; membrane raft localisation
Parent terms: is a localization within membrane
Child terms with annotated genes: membrane raft distribution (2); plasma membrane raft localization (1)
Aspect: biological process
Evidence codes: IEA electronic annotation

Genes annotated directly (1):
- RALA (RAS like proto-oncogene A): involved in, IEA

Further genes annotated to more specific terms (2):
APOA1BP, PTPRC
